# macrophage differentiation

Organism: Danio rerio
Source: FishEnrichr library Phenotype GeneRIF Predicted zscore
Set type: genes predicted for the term from their co-expression with genes already linked to it

Genes (86):
adora2b ahr2 ak2 aldh8a1 anxa4 apol1 aqp3a arl6ip1 cap1 capzb caspa cd2ap cebp1 cebpa cfl1l cnn2 creb3l2 ctsk cxcr4b dhrs9 dlx3b dusp6 enpp1 enpp2 entpd1
fli1rs foxc1b fzd2 gadd45aa gpr183a gpr84 grhl1 grna havcr1 hs1bp3 id3 ifi30a itga6b itgav itgb3a jupa klf2b klf4 krt8 lgals2a lum lyn mafba mfng mmp14a
mmp14b mmp25b mpeg1.1 mpx msna mtmr8 mvp myb naca nme2b.1 notch2 npsn pak2a pitpnaa ponzr1 rab1ab rac2 rasgrp4 rgs2 rpl3 rpl5a scinlb selp slc3a2a slc7a7
snx5 spi1b tfec tlr3 tmsb4x tnfb tnfrsf1a tp63 trpv1 wasb ybx1
